Organism: Homo sapiens
Source: miEAA, NPInter mature

microRNAs (8):
- hsa-miR-1178-3p
- hsa-miR-1301-3p
- hsa-miR-2114-3p
- hsa-miR-223-3p
- hsa-miR-409-3p
- hsa-miR-4312
- hsa-miR-603
- hsa-miR-892a

microRNA set: MYLK3
